Lung
Rattus norvegicus, miEAA, Published expressed tissue mature

microRNAs (266):
rno-let-7a-1-3p, rno-let-7a-5p, rno-let-7b, rno-let-7b-3p, rno-let-7c-1-3p, rno-let-7c-5p, rno-let-7d, rno-let-7d-3p, rno-let-7e, rno-let-7f-5p, rno-let-7i, rno-miR-1-3p, rno-miR-1-5p, rno-miR-100-5p, rno-miR-101a-3p, rno-miR-101b-3p, rno-miR-103-3p, rno-miR-106b-5p, rno-miR-107-3p, rno-miR-10a-3p, rno-miR-10a-5p, rno-miR-10b-5p, rno-miR-1188-3p, rno-miR-122-5p, rno-miR-1224,
rno-miR-1249, rno-miR-125a-3p, rno-miR-125a-5p, rno-miR-125b-5p, rno-miR-126a-3p, rno-miR-126a-5p, rno-miR-127-3p, rno-miR-128-3p, rno-miR-129-1-3p, rno-miR-130a-3p, rno-miR-130b-3p, rno-miR-132-3p, rno-miR-133a-3p, rno-miR-133b-3p, rno-miR-135a-5p, rno-miR-135b-5p, rno-miR-136-5p, rno-miR-139-3p, rno-miR-139-5p, rno-miR-140-3p, rno-miR-140-5p, rno-miR-141-3p, rno-miR-142-3p, rno-miR-142-5p, rno-miR-143-3p,
rno-miR-143-5p, rno-miR-144-3p, rno-miR-144-5p, rno-miR-145-3p, rno-miR-145-5p, rno-miR-146a-5p, rno-miR-146b-5p, rno-miR-148b-3p, rno-miR-150-3p, rno-miR-150-5p, rno-miR-151-3p, rno-miR-151-5p, rno-miR-152-3p, rno-miR-154-5p, rno-miR-15b-3p, rno-miR-15b-5p, rno-miR-16-5p, rno-miR-17-5p, rno-miR-181a-1-3p, rno-miR-181a-5p, rno-miR-181b-5p, rno-miR-181c-5p, rno-miR-181d-5p, rno-miR-182, rno-miR-183-5p,
rno-miR-184, rno-miR-185-5p, rno-miR-186-5p, rno-miR-188-5p, rno-miR-18a-5p, rno-miR-190a-5p, rno-miR-191a-3p, rno-miR-192-5p, rno-miR-193a-3p, rno-miR-193a-5p, rno-miR-194-5p, rno-miR-1949, rno-miR-195-5p, rno-miR-196a-5p, rno-miR-196b-5p, rno-miR-199a-3p, rno-miR-199a-5p, rno-miR-19a-3p, rno-miR-19b-3p, rno-miR-200a-3p, rno-miR-200b-3p, rno-miR-200b-5p, rno-miR-200c-3p, rno-miR-201-5p, rno-miR-202-3p,
rno-miR-203a-3p, rno-miR-204-5p, rno-miR-205, rno-miR-20a-3p, rno-miR-20a-5p, rno-miR-20b-5p, rno-miR-21-5p, rno-miR-210-3p, rno-miR-211-3p, rno-miR-211-5p, rno-miR-212-3p, rno-miR-214-3p, rno-miR-218a-5p, rno-miR-219a-5p, rno-miR-22-3p, rno-miR-22-5p, rno-miR-221-3p, rno-miR-221-5p, rno-miR-222-3p, rno-miR-223-3p, rno-miR-224-5p, rno-miR-23a-3p, rno-miR-23b-3p, rno-miR-24-2-5p, rno-miR-24-3p,
rno-miR-25-3p, rno-miR-26a-5p, rno-miR-26b-3p, rno-miR-26b-5p, rno-miR-27a-3p, rno-miR-27b-3p, rno-miR-28-5p, rno-miR-290, rno-miR-296-5p, rno-miR-298-5p, rno-miR-2985, rno-miR-29a-3p, rno-miR-29a-5p, rno-miR-29b-3p, rno-miR-29c-3p, rno-miR-29c-5p, rno-miR-301a-3p, rno-miR-3085, rno-miR-30a-3p, rno-miR-30a-5p, rno-miR-30b-3p, rno-miR-30b-5p, rno-miR-30c-1-3p, rno-miR-30c-2-3p, rno-miR-30c-5p,
rno-miR-30d-3p, rno-miR-30d-5p, rno-miR-30e-3p, rno-miR-30e-5p, rno-miR-31a-3p, rno-miR-31a-5p, rno-miR-32-5p, rno-miR-320-3p, rno-miR-322-3p, rno-miR-322-5p, rno-miR-324-3p, rno-miR-324-5p, rno-miR-326-3p, rno-miR-327, rno-miR-328a-3p, rno-miR-328a-5p, rno-miR-33-3p, rno-miR-33-5p, rno-miR-330-3p, rno-miR-331-3p, rno-miR-331-5p, rno-miR-335, rno-miR-338-3p, rno-miR-340-3p, rno-miR-340-5p,
rno-miR-342-3p, rno-miR-342-5p, rno-miR-345-5p, rno-miR-347, rno-miR-34a-3p, rno-miR-34a-5p, rno-miR-34b-3p, rno-miR-34b-5p, rno-miR-34c-3p, rno-miR-34c-5p, rno-miR-350, rno-miR-351-5p, rno-miR-352, rno-miR-3544, rno-miR-3547, rno-miR-3549, rno-miR-3558-3p, rno-miR-3559-5p, rno-miR-3573-3p, rno-miR-3580-3p, rno-miR-3584-5p, rno-miR-3585-5p, rno-miR-3588, rno-miR-3593-3p, rno-miR-3593-5p,
rno-miR-361-5p, rno-miR-362-3p, rno-miR-362-5p, rno-miR-363-3p, rno-miR-365-3p, rno-miR-374-5p, rno-miR-375-3p, rno-miR-378a-3p, rno-miR-378a-5p, rno-miR-384-5p, rno-miR-409a-3p, rno-miR-421-3p, rno-miR-423-5p, rno-miR-425-5p, rno-miR-429, rno-miR-449a-5p, rno-miR-450a-5p, rno-miR-451-5p, rno-miR-455-3p, rno-miR-455-5p, rno-miR-466b-2-3p, rno-miR-466b-3p, rno-miR-466b-5p, rno-miR-483-3p, rno-miR-484,
rno-miR-490-3p, rno-miR-494-3p, rno-miR-497-5p, rno-miR-499-5p, rno-miR-500-3p, rno-miR-503-5p, rno-miR-505-3p, rno-miR-505-5p, rno-miR-511-3p, rno-miR-532-3p, rno-miR-532-5p, rno-miR-542-3p, rno-miR-542-5p, rno-miR-547-3p, rno-miR-551b-3p, rno-miR-582-3p, rno-miR-582-5p, rno-miR-598-3p, rno-miR-652-3p, rno-miR-652-5p, rno-miR-664-3p, rno-miR-667-3p, rno-miR-672-5p, rno-miR-674-3p, rno-miR-674-5p,
rno-miR-702-3p, rno-miR-7a-1-3p, rno-miR-7a-5p, rno-miR-7b, rno-miR-872-3p, rno-miR-872-5p, rno-miR-874-3p, rno-miR-92a-3p, rno-miR-92b-3p, rno-miR-93-5p, rno-miR-96-5p, rno-miR-98-5p, rno-miR-99a-3p, rno-miR-99a-5p, rno-miR-99b-3p, rno-miR-99b-5p
